Organism: Xenopus tropicalis
Source: Gene Ontology annotations
Aspect: biological process
Evidence codes: IBA biological aspect of ancestor

Genes annotated directly (3):
- shank1 (SH3 and multiple ankyrin repeat domains 1): involved in, IBA
- shank2 (SH3 and multiple ankyrin repeat domains 2): involved in, IBA
- shank3 (SH3 and multiple ankyrin repeat domains 3): involved in, IBA

Further genes annotated to more specific terms (1):
- foxb1 (forkhead box B1)

GO term: associative learning
Learning by associating a stimulus (the cause) with a particular outcome (the effect).
Identifier: GO:0008306
Synonyms: classical conditioning; conditional learning; conditional response; Pavlovian conditioning
Parent terms: is a learning
Child terms with annotated genes: visual learning (1)
